microRNA set: Fam49b
Species: Mus musculus
Database: miEAA, miRTarBase mature

microRNAs (5):
- mmu-miR-124-3p
- mmu-miR-149-5p
- mmu-miR-17-5p
- mmu-miR-30e-5p
- mmu-miR-34b-5p
